# epidermis

Organism: Homo sapiens
Source: Harmonizome dataset TISSUES Curated Tissue Protein Expression Evidence Scores
Set type: tissue
Association: protein-tissue associations by integrating evidence from manual literature curation
Measurement: association by literature curation

The outer epithelial layer of the external integument of the animal body that is derived from the embryonic epiblast; specifically: the outer nonsensitive and nonvascular layer of the skin of a vertebrate that overlies the dermis. (BRENDA Tissue and Enzyme Source Ontology, BTO_0000404)

Genes (605):
MRPL11, CXCL11, MRPL21, CSTA, MCAM, ARL6IP5, ZNF689, PLA1A, PLEKHF2, FGFR3, HNRNPH3, RNF31, GLRX3, EIF2AK1, SPG11, DZANK1, MRPL28, ANGPTL4, RRM2, RETREG1, PDIA3, FRMD6, DCD, WDR48, SPSB1,
RPRD1B, PERP, TYRP1, TYR, PLEKHA4, KRTAP12-2, FAM89B, SINHCAF, PI3, BNC1, SNAI2, PPL, MUL1, EIF2AK4, RAC1, MRTFA, RFX7, QSOX2, SCAF4, ZRANB1, MLANA, GDI1, ITGB3, NPLOC4, KRTAP5-8,
SHPK, MTIF3, SENP2, DHRS9, UAP1L1, PDIA6, SEC22B, B4GALT7, RAB38, RAB5A, CORO2A, UBE2Q1, HSPB8, COA4, EEF1B2, RIOX2, IL24, CCNE2, KRTAP20-4, ZBTB2, CGGBP1, VKORC1L1, TAPBP, PSME1, GPR143,
ARL4A, CRISPLD2, IVL, RAB5B, ARHGAP18, ZNF598, EZR, FANCD2, INF2, LAMTOR5, IL15, HIF1AN, HMCN1, METTL4, TMEM45A, LAMC2, HAUS4, KLK5, GNB2, TSC22D3, VAV3, S100A2, FOXE1, FHOD3, SNAPIN,
KRT16, PRDX1, S100A16, IGF1R, DHFR2, SDCBP, PSAPL1, KRTAP19-7, SLC1A5, NAP1L1, CDCA7L, LARP6, CTBP2, VPS25, STOM, USP48, SYPL1, TECR, GFOD2, RAB8B, CXCL9, PMEL, DNAJC5, UGCG, STOX2,
KRTAP21-2, KRTAP13-4, CHRNA3, AMBRA1, KRTAP6-3, ILF3, ESCO1, PNPT1, ZNF271P, LCE6A, LYSET, TNC, RPN1, HHAT, PREX1, DCT, PPP6R3, TPT1, DHTKD1, RNF20, NCOA4, RBM15, MTMR14, KRTAP10-5, KRTAP13-2,
GRB2, IL36G, CD44, ERP29, KRTAP19-4, DDR1, RAB7A, AIG1, GNA13, BSG, OR2C3, PPHLN1, S100A7A, SND1, TMEM33, PRELID1, ABCF1, SPINK5, EPHA3, YWHAH, PPIB, ANXA11, GGH, COG1, FAP,
GDAP1, USPL1, GPR153, PAPOLG, ALG8, RC3H2, NACC1, MAN2A2, RPL23A, KRT6B, ANXA6, KRTAP5-5, KRTAP20-1, ZFP90, DST, PLAAT4, PDSS2, SH3BP1, VPS4A, FAAP100, RAB2A, NAIF1, MELK, KRT31, BNIP3L,
SLC45A2, TRPV2, SAMTOR, MOCOS, JADE2, CRLS1, SERPINB1, MICALL1, COL7A1, RDH16, DDX11, LIPK, RAB11FIP5, SAP18, NUDT13, FEM1A, ZNF48, AMPD3, SLC43A3, GANAB, FASN, DDB1, CHRFAM7A, TMTC2, CCDC80,
CDSN, CHRNA7, UBAP2L, PNN, DDB2, TACO1, ATP2C1, VCPIP1, CWF19L1, SLC33A1, DDX11L8, MPRIP, ITGB6, TFRC, DSC2, KLF2, TMEM9, SYNGR1, S100A10, PIGQ, CTSB, NRBF2, ELP5, CARMIL2, SPRR1B,
BAZ2B, ATP6V1C1, CLTC, VPS18, SLC3A2, MGAT4B, SENP3, APOBEC3B, KRTAP13-1, RAB23, YWHAQ, KRTAP10-2, HSP90AA1, PTK2, CORO1A, C19orf12, KRT33B, S100A7, MUM1, TM9SF1, BAGE2, PIP4P2, ECHDC1, KRTAP19-5, KRTCAP3,
MCFD2, KRTAP5-10, RAB27B, ESYT2, ZNF622, HLA-C, GPATCH1, KRTAP10-4, ATAD1, KRTAP12-4, KRTAP22-1, ABHD10, HUWE1, NBL1, ZMYM6, ITGB1, UBE2Q2, GBA2, GIT1, TPP1, ITGA6, CTAG1B, DDR2, ATP6V0A1, CDCP1,
CSGALNACT1, ABCB5, CPEB1, KRTAP10-9, MTAP, FOXJ2, RAB27A, COPS7A, CCDC89, MMP2, PYROXD1, ANKRD26, KRTAP5-1, RHEB, DMKN, ZNF526, TNRC6C, NOMO1, KRT10, CALU, YWHAE, PSMB3, KRTAP19-8, KRTAP24-1, GPR137C,
FBLN5, DPP9, AGPAT3, LTAP1, GPNMB, SPRR3, BBS5, SPRR1A, SLC7A8, CTSD, KRTAP10-11, RAMAC, KANSL2, FCRLA, TMEM64, GADD45GIP1, ATRIP, GAGE1, MAP3K3, RAB31, HNRNPL, NRTN, RAN, SDR16C5, LONP2,
DEFB103B, SLC24A5, ALOX12B, RAB1B, LNX2, SLC1A4, KRTAP19-2, EIF3A, S100A11, SPECC1L, KRTAP10-3, BATF, EXOC4, PRELID2, ST7, LGALS7, RBBP4, ATIC, NCSTN, KRTAP10-12, ASCC3, GJB6, CRISPLD1, PDCD6IP, CTAG2,
YWHAB, DDX56, PPP4R3A, MELTF, RCC2, LRRC8E, CTAG1A, CCNL2, HSPA5, KRT2, HNRNPH1, THAP4, VPS37A, LIPM, SGK1, CLPTM1, PADI1, KRTAP5-7, SMYD3, RAB30, PSMA5, ENTPD6, HSPA8, FABP5, USP10,
TUBA1B, CAPG, HJURP, TFDP2, CCT4, PADI3, S100A9, KRTAP19-3, ANXA2, PODXL2, SPRR2D, CXCL10, ZNF786, KRTAP19-6, DSC3, EPS15, FNDC3B, PLAT, TPM3, KRTAP22-2, S100A8, KRTAP6-1, EVPL, RBM12, ZFYVE1,
KRT75, PGS1, ZNF280A, PTBP1, ENPP2, LITAF, IL9R, MMP14, NFE2L2, RALGAPB, HSP90B1, KRTAP10-1, USP15, LAMB3, TGM1, UBE3A, APEX1, SLC17A9, SPANXC, LAMA3, DEFB103A, FXYD3, RNASE7, STIP1, EFEMP2,
MST1R, TUBA1C, SKIC3, MYH11, CIPC, WDR33, MRPS35, KRTAP12-1, DYM, KRTAP10-10, ENTPD3, LRIF1, ADAMTS1, PTK6, PARP9, SLC2A1, KIF15, ATP1A1, KRTAP8-1, GNG12, APOBEC3A, WASL, KRT14, YTHDF1, ZCCHC9,
SFN, ECH1, CBR4, EXD2, KRTAP5-6, WARS1, KRT7, CELA1, AHCY, AHNAK2, FLOT2, MKLN1, KRTAP10-8, KRTAP15-1, SPIDR, DSG4, KRT32, ATP6V1B2, KRT19, TRIM4, MED8, ATP1B3, PSMB4, SLTM, RAVER2,
KRTAP21-1, RNF4, KRTAP26-1, CDCA2, PRDX2, GHITM, SERPINF1, CNP, KLK7, KRTAP20-3, DNAAF5, RO60, NCAPG, KRTAP5-3, KRTAP19-1, DHX33, ATP6V1G1, RAB5C, ENTPD2, SPRR2E, SRI, KRTAP12-3, ITGA7, AGGF1, KRTAP10-7,
EPN3, KRTAP5-4, A4GALT, KRTAP20-2, YWHAZ, EHBP1L1, KRTCAP2, LIPN, SUGCT, KRTAP5-2, GNB4, LDB3, ST8SIA1, CORO1C, FTSJ3, SLC16A1, PDIA4, MVP, KRT35, CASP14, KRTAP25-1, TPM4, CIP2A, NUCLEOLIN, CITED1,
MTMR12, STK40, CENPM, RAB14, MAGEC2, MKRN2, WWC2, PKP1, KRTAP10-6, FZD3, KRTAP5-11, BIRC7, TWF2, WDR81, GNB1, P4HB, ISL1, DSG1, LRRFIP1, COQ2, CALR, RNF213, CEP41, HSP90AB1, LRRC40,
ATP6V1G2, PARP8, IFIH1, CNFN, UBE2O, SH3BGRL3, TMED1, FLOT1, ANXA5, C6orf15, FASTKD2, SCIN, TMED10, FLNB, GALR1, TP63, FADS1, KRTAP27-1, LGALS7B, RAB35, CHRM5, RGS5, PSMB2, SMARCAD1, CSPG4,
HNRNPUL2, RAI1, CANX, SUPT6H, LGALS1
